# SERPINB6

Organism: Homo sapiens
Source: miEAA, NPInter mature

microRNAs (5):
hsa-miR-122-3p, hsa-miR-188-3p, hsa-miR-324-3p, hsa-miR-4269, hsa-miR-4318
